ALDH5A1 (Homo sapiens): relations recorded in MSigDB transcription factor motif sets

ALDH5A1 has its expression controlled by CEBPA; POU2F1.